# 341 min post first-cleavage Ce

Organism: Caenorhabditis elegans
Source: WormBase development annotations

The time period encompassing the 341st minute post first cleavage at 20 Centigrade with respect to Sulston's lineage tree.

Genes expressed at this stage: WBPaper00040986 (57):
- alr-1 (Homeobox ARX homolog alr-1)
- ama-1 (DNA-directed RNA polymerase II subunit RPB1)
- attf-4 (AT hook-containing protein attf-4)
- C25D7.10 (TPT domain-containing protein)
- C50F7.5 (Basic proline-rich protein)
- cdc-5L (Cell division cycle 5-like protein)
- ceh-16 (Homeobox protein engrailed-like ceh-16)
- ceh-21 (Homeobox protein ceh-21)
- ceh-41 (Homeobox domain-containing protein)
- ceh-43 (Homeobox domain-containing protein;Homeobox protein ceh-43)
- ceh-6 (Homeobox protein ceh-6)
- cep-1 (Transcription factor cep-1)
- cnd-1 (Neurogenic differentiation factor 1)
- dhhc-10 (Palmitoyltransferase)
- die-1 (C2H2-type domain-containing protein)
- dsl-1 (Delta-like protein dsl-1)
- egl-27 (Egg-laying defective protein 27;GATA-type domain-containing protein)
- egl-5 (Homeobox protein egl-5)
- elt-1 (GATA-type domain-containing protein;Transcription factor elt-1)
- elt-6 (Transcription factor elt-6)
- eor-1 (C2H2-type domain-containing protein;Zinc finger protein)
- F21D5.9 (C2H2-type domain-containing protein)
- fkh-4 (Forkhead box protein fkh-4)
- gadr-1 (pseudo)
- ges-1 (Gut esterase 1)
- glp-1 (glp-1/Notch intracellular domain)
- lin-26 (Transcription factor lin-26)
- lin-32 (Protein lin-32)
- lin-39 (Homeobox protein lin-39)
- lsy-27 (Zinc finger protein lsy-27)
- mab-5 (Homeobox protein mab-5)
- madf-10 (MADF domain-containing protein)
- mnm-2 (Zinc finger protein mnm-2)
- moe-3 (CCCH-type zinc finger protein moe-3)
- myrf-2 (Myelin regulatory factor homolog 2, N-terminal)
- nfyb-1 (Nuclear transcription factor Y subunit nfyb-1)
- nhr-171 (Nuclear receptor domain-containing protein)
- nhr-23 (Nuclear hormone receptor family member nhr-23)
- nhr-25 (Nuclear hormone receptor family member nhr-25)
- nhr-49 (NR LBD domain-containing protein;Nuclear hormone receptor family member nhr-49)
- nhr-68 (NR LBD domain-containing protein;Nuclear hormone receptor family member nhr-68)
- nhr-69 (Nuclear hormone receptor family member nhr-69)
- pal-1 (Homeobox protein pal-1)
- pgp-3 (Multidrug resistance protein pgp-3)
- pha-4 (Defective pharyngeal development protein 4)
- R144.3 (C2H2-type domain-containing protein)
- rad-54.L2 (Helicase ARIP4;Helicase ATP-binding domain-containing protein)
- rbm-26 (C3H1-type domain-containing protein;RRM domain-containing protein)
- saeg-2 (Suppressor of activated egl-4 protein 2)
- sdz-28 (BTB domain-containing protein)
- sup-37 (C2H2-type domain-containing protein)
- swsn-7 (ARID domain-containing protein;SWI/SNF chromatin remodeling complex subunit swsn-7)
- tbx-8 (T-box transcription factor tbx-8)
- tps-2 (Alpha,alpha-trehalose-phosphate synthase;Trehalose-6-phosphate phosphatase C-terminal domain-containing protein)
- ttx-3 (LIM/homeobox protein ttx-3)
- unc-130 (Forkhead box protein unc-130)
- zip-8 (bZIP transcription factor 8)

Identifier: WBls:0000452
Parent terms: is a occurrent; is a C. elegans life stage occurring during enclosing embryo; part of enclosing embryo Ce
